mast cell mediated immunity
Macaca mulatta, Gene Ontology annotations

Any process involved in the carrying out of an immune response by a mast cell.

Identifier: GO:0002448
Parent terms: is a myeloid leukocyte mediated immunity
Child terms with annotated genes: mast cell degranulation (12)
Aspect: biological process
Evidence codes: IEA electronic annotation

Genes annotated directly (1):
- SERPINB9 (serpin family B member 9): involved in, IEA

Further genes annotated to more specific terms (12):
CLNK, FCER1A, GNAI1, GNAQ, GRP, KIT, MRGPRX2, NR4A3, RAB44, SCN11A, SLC18A2, SNAP23
